Organism: Homo sapiens
Source: ChEA3, Enrichr query co-occurrence library
Content: the 300 genes that most often appear with the factor in gene lists submitted for enrichment analysis

Co-occurring genes (298):
EGR1, NCOA3, HOOK2, DDIT4, COLEC11, CPA4, FOS, ABCA1, CADPS2, CXCL10, ANGPTL4, CDKN1A, BHLHE40, TCP11L2, KLHL24, PXDN, HHAT, PCDHB16, SMIM29, GDF15, JUNB, ARRDC3, PTP4A3, PDPK1, BTG2,
PRKCSH, TP53INP1, MRTFA, FANCA, CEMIP2, CALCOCO1, PHLDA1, CTDSP2, KLF6, ZFP36L1, CITED2, FMO4, ARHGAP42, ZNF493, PDE4DIP, TXNIP, CPAMD8, CELSR1, SLC2A3, SAMD9L, HMOX1, GSN, ID1, NFIA, DUSP12,
ID2, ID3, AURKB, LRIG1, AKAP12, FBF1, ZBTB20, CCN2, NR4A2, ZNF608, SESN3, ICAM1, FN1, HECA, JUN, TRANK1, TRAF3, PIK3IP1, TRPS1, PNPLA7, MAFB, SESN1, SEMA3C, ZNF763, SERPINE1,
CHD6, THBS1, TGFBR3, SOX4, CIRBP, DST, HOOK1, TENT5C, LCOR, ZNF546, DDR2, SERPINB8, PBXIP1, ARRDC4, DLEC1, UNC5B, SLFN5, ZNF226, LURAP1L, KRCC1, ADD3, CHAC1, CCNG2, PRDM1, ARID5B,
YPEL2, PLK2, ZNF91, BCL3, IGFBP3, F2R, LRRK2, NFIB, PLXNC1, FZD2, OSER1, IL7R, C1QTNF6, TNS1, FAT4, IFIT3, CREBRF, ZNF439, TMT1A, PIGU, ZNF467, WSB1, PGF, DUSP5, PLPPR3,
GPNMB, PRNP, CCDC146, ZNF441, SULF2, GBP2, SYTL2, LGALS12, SSBP2, NDRG1, BCL6, SAMD9, ZNF117, ATP2B4, TSC22D3, ZMAT1, DUSP6, LHFPL2, CYP1B1, SERPINB1, ADAMTSL4, DNPEP, IGFBP5, JAG1, MXD4,
PRDM8, YPEL3, SORL1, POPDC1, AHNAK, BMF, CTSK, UACA, C1D, ABCA5, MAST4, LGALS3, MATN2, CEP126, SLC7A11, DPYSL2, PIK3R1, FBXO32, TEF, PROS1, FAM43A, HERC6, BCL2, ZC3H6, CYBRD1,
PLXND1, SLC27A1, DAAM1, TUBA1A, NFKBIZ, CD44, ATF3, ITPRID2, MLF2, FOSB, BIRC3, NOTCH3, ZNF83, CXCR4, LTBP3, VCAN, VLDLR, NPPC, SLC46A3, ZFP14, RHOB, AHRR, PTK2B, ZNF253, SLURP1,
SATB1, PPP1R3C, SERPINI1, ABCA7, TRIM2, MELTF, POLR1G, ETS1, TIMP1, KLF10, ZNF528, MAP1B, SERPINE2, DUSP10, FLNB, DDOST, PCDH7, GADD45A, SMAD3, SLC38A1, CDK19, KLF9, PBX1, RND3, MEST,
GC, NRP1, SLC44A2, TMOD2, UBA7, P4HA2, IRF9, VEGFA, ZNF266, ZNF519, SOCS3, CAMK2N1, CHEK2, CXXC1, ORAI3, FAT1, DDIT3, COL1A1, INHBA, CLU, LTBP1, ATOSA, HMCN1, RGL1, RGS2,
THBD, GUCY1A1, SMPDL3A, SENP7, ADAMTS10, ABCB1, IFIT2, TMEM263, NREP, CCDC191, ZNF844, FRMD4A, KLF2, IER2, GNPDA1, EFEMP1, ETV1, ATXN1, MEF2C, NFIL3, ZHX2, CCDC80, ARHGAP12, FADS3, DEPP1,
LFNG, BBC3, ZEB2, NINL, THBS3, KLF4, DHRS3, FSCN1, GIPR, NR2F2, CDKN1C, CRISPLD2, SYNE1, NCOA7, STAT2, ARHGEF3, CPOX, TP53INP2, ZNF596, AHNAK2, GPR155, SYNE3, PLXDC2

Transcription factor: ZNF846 (zinc finger protein 846)
